eye carcinoma
Danio rerio, Alliance of Genome Resources disease annotations

An ocular cancer that has material basis in abnormally proliferating cells, derives from epithelial cells and arises_from the tissues that cover structures located in the eye.

Identifier: DOID:295
Synonyms: carcinoma of eye; ocular carcinoma
Parent terms: is a ocular cancer; is a carcinoma
Evidence codes: TAS traceable author statement

Associated genes (1):
- si:ch211-246i5.4: implicated, TAS (is18Tg) PMID:25485542
